Disease: primary hyperoxaluria type 1
Species: Danio rerio
Database: Alliance of Genome Resources disease annotations
Description: A primary hyperoxaluria characterized by failure to transaminate glyoxylate resulting in accumulation of calcium oxalate in various tissues that has material basis in homozygous or compound heterozygous mutation in the AGXT gene on chromosome 2q37.3.
Identifier: DOID:0111670
Synonyms: alanine-glyoxylate aminotransferase deficiency; glycolic aciduria; Hepatic AGT Deficiency; HP1; Oxalosis 1; oxalosis I
Parent terms: is a primary hyperoxaluria
Evidence codes: IEA electronic annotation

Associated genes (2):
- agxtb (alanine--glyoxylate aminotransferase b): implicated via orthology, IEA based on AGXT (Hsa), Agxt (Dme), Agxt (Mmu)
- agxta (alanine--glyoxylate aminotransferase a): implicated via orthology, IEA based on AGXT (Hsa), Agxt (Dme), Agxt (Mmu)
